# regulation of protein stability

Organism: Homo sapiens
Source: miEAA, miRPathDB GO Biological process mature

microRNAs (64):
hsa-let-7b-5p, hsa-miR-101-3p, hsa-miR-126-3p, hsa-miR-130a-3p, hsa-miR-130b-3p, hsa-miR-132-3p, hsa-miR-1343-5p, hsa-miR-138-5p, hsa-miR-143-3p, hsa-miR-144-3p, hsa-miR-153-3p, hsa-miR-155-3p, hsa-miR-155-5p, hsa-miR-15a-5p, hsa-miR-15b-5p, hsa-miR-16-5p, hsa-miR-17-5p, hsa-miR-182-5p, hsa-miR-183-5p, hsa-miR-186-5p, hsa-miR-195-5p, hsa-miR-200c-3p, hsa-miR-203a-3p, hsa-miR-205-5p, hsa-miR-206,
hsa-miR-21-5p, hsa-miR-214-3p, hsa-miR-23a-3p, hsa-miR-23b-3p, hsa-miR-25-3p, hsa-miR-26a-5p, hsa-miR-27a-3p, hsa-miR-29a-3p, hsa-miR-29b-3p, hsa-miR-301a-3p, hsa-miR-301b-3p, hsa-miR-3150a-3p, hsa-miR-3175, hsa-miR-32-5p, hsa-miR-331-3p, hsa-miR-34a-3p, hsa-miR-34a-5p, hsa-miR-3529-3p, hsa-miR-363-3p, hsa-miR-3659, hsa-miR-376c-3p, hsa-miR-378a-3p, hsa-miR-424-5p, hsa-miR-4295, hsa-miR-451a,
hsa-miR-4790-5p, hsa-miR-497-5p, hsa-miR-503-5p, hsa-miR-518c-3p, hsa-miR-5681a, hsa-miR-615-3p, hsa-miR-625-3p, hsa-miR-6763-5p, hsa-miR-6838-5p, hsa-miR-708-5p, hsa-miR-92a-1-5p, hsa-miR-92a-3p, hsa-miR-92b-3p, hsa-miR-939-5p
